Organism: Mus musculus
Source: MSigDB 2026.2.Mm, GO biological process

Members (9):
- Polr1e (polymerase (RNA) I polypeptide E)
- Rrn3 (RRN3 RNA polymerase I transcription factor homolog (yeast))
- Smarca4 (SWI/SNF related, matrix associated, actin dependent regulator of chromatin, subfamily a, member 4)
- Smarcb1 (SWI/SNF related BAF chromatin remodeling complex subunit B1)
- Taf1b (TATA-box binding protein associated factor, RNA polymerase I, B)
- Taf1c (TATA-box binding protein associated factor, RNA polymerase I, C)
- Tbp (TATA box binding protein)
- Ubtf (upstream binding transcription factor, RNA polymerase I)
- Ubtfl1 (upstream binding transcription factor, RNA polymerase I-like 1)

Set: GOBP_RNA_POLYMERASE_I_PREINITIATION_COMPLEX_ASSEMBLY
RNA polymerase I preinitiation complex assembly
Exact source: GO:0001188
